Organism: Homo sapiens
Source: ChEA3 tissue library, adipose
Content: genes co-expressed with the factor in samples of this tissue

Co-expressed genes (300):
ZNF510, GOLGA2P5, CTD-2265D6.2, DELEC1, CH17-64J14.4, METTL6, ZNF641, SRBD1, OAZ3, PIGM, TMEM213, LNX2, TUBD1, SLC24A1, ZNF528, DOP1A, RP11-315D16.2, ZSCAN29, ZSCAN2, HPSE, CRPPA, LA16C-431H6.6, PLEKHG1, GDPD1, CABP4,
MTATP6P2, SLC38A6, AKAP19, XK, AC004158.1, PPP1R26P4, THAP12P2, RP11-325P15.1, MRPS21P1, LYSMD3, STAG3L2, UBQLNL, DCDC2, RP11-424C20.2, ARHGAP10, PARD6G, CTD-3088G3.8, FBXW11, VSIG2, RCHY1, GTF2IRD2, ZFYVE16, AC006116.27, ZKSCAN1, PEX13,
SLC67A1-AS, HRK, CEP85L, FSD1, METTL8, MIDEAS, FAM86C2P, MRE11, RP5-877J2.1, RP11-705C15.2, ABCA13, SNAI3, BACH2, STRN, DHODH, RBM33, PIGA, CSTF1, STUM, SCAF8, ACOT11, NOM1, CTC-281F24.3, PCDHGB2, SPTLC3,
NFAT5, UBIAD1, HDAC4, NRF1, WDR76, KDM4A, TIGD2, CCDC127, MTERF4, DUSP11, ZNF778, TSTD2, WDR33, STOX2, NFE2L3, PDGFC, ATF1, COG2, NOL9, ZCCHC2, ERBIN, USP24, RP11-449H3.3, POGLUT1, RB1,
B3GNT2, XKR8, RP11-488C13.1, ARID2, APC, NKAP, FOXF2, SECISBP2L, TSHZ1, SIRT1, MRPL48, NXPE3, KIF2A, FAUP1, TMEM154, H2BC26, HIPK1, NAA80, NPHP3, C2CD5, ACADL, ABHD5, MFN1, HELZ, AKAP11,
WDR48, PATZ1, PPIP5K1, MON2, CD302, ZNF322, SLC12A6, CASK, VENTX, EXOC1, HOOK3, MARK3, TRIM13, NCBP1, DOK5, HEXIM1, CEP104, CUL9, SETP5, NCF1, IPO8, TNNT1, STK4, REC8, ZNF708,
DNAL4, IQGAP2, RNF6, NRIP1, SCYL2, HIVEP2, PJA2, ZNF280D, ZNF141, ARFIP1, AMFR, SCLY, ZNF808, WASHC5, ZC3H6, ADAMTS5, GPBAR1, CAPS2, KANSL1L, DHX33, CH17-385C13.2, RAB11A, ZNF626, SCAI, FAM177A1,
RAB21, GPD2, BRWD1, MMRN1, ZNF611, Z97634.3, ETV6, POLK, INO80D, ZNF292, THSD7A, ZNF780A, DOCK11, C1QTNF7, PLPPR2, HYCC2, TBC1D22A, RPRD2, SIK3, JMJD1C, ZNF493, RP11-33B1.1, TTC21B, RUFY3, NPTXR,
ZNF431, ADHFE1, ZFP91-CNTF, ZNF714, TMEM161B, ZNF429, SENP5, NECAB1, CNOT1, ZNF91, ZNF529, PUS7L, DYNAP, BAZ2B, PGGT1B, USP33, ZBTB37, ZNF675, CLASP2, LAGE3, B4GALNT2, ASAP2, RBMS3, SCAF11, DDHD1,
MAF, SNX29, MDM4, ZNF680, EPC1, LRIG2, LNPEP, ZMYM2, SMAD2, PARP4, INAFM1, KCNV1, BX004987.1, UBR3, ANKRD26, MKLN1, METTL17, SHPRH, NSMAF, FLCN, ZNF780B, IGFL4, EBF1, XRN1, FGFR1OP2,
MCPH1, USF3, GTF3C2, NFIA, ZBTB44, UBXN7, GPATCH2L, ANKRD20A3P, SLC11A1, PDE3B, APOL6, SLC35A3, PARP12, CFAP69, WHAMMP3, DMXL1, RP11-1023L17.1, ARHGEF6, BIRC6, AK9, KMT2C, PBX1, H3C15, H3C14, VPS13C,
ZNF736, N4BP2L2, ANKRD12, CTD-2554C21.2, BDP1, ADAM32, ZC3HAV1, THAP3, ATRX, KLHL24, FMO5, ZNF790, ZNF737, ZNF765, PPP1R9A, ATF7IP, VPS13A, EFCAB13, AKAP9, MAGI2, TMEM106B, SNX18P3, PHC3, ZNF595, BLTP1

Transcription factor: ZNF43 (zinc finger protein 43)
